# PFN2

Organism: Homo sapiens
Source: miEAA, miRTarBase mature

microRNAs (18):
- hsa-miR-218-5p
- hsa-miR-7-5p
- hsa-miR-19b-3p
- hsa-miR-518a-5p
- hsa-miR-3200-5p
- hsa-miR-548c-3p
- hsa-miR-19a-3p
- hsa-miR-100-5p
- hsa-miR-26b-5p
- hsa-miR-6751-3p
- hsa-miR-7978
- hsa-miR-4487
- hsa-miR-527
- hsa-miR-3650
- hsa-miR-138-5p
- hsa-miR-4732-5p
- hsa-miR-4303
- hsa-miR-1199-5p
